Compound: epalrestat
Species: Homo sapiens
Database: DSigDB
Evidence: text mining of abstracts

Genes named with it (1):
- AKR1B1 (aldo-keto reductase family 1 member B): PMID 24275248, 22104435, 21853986, 23160889, 21136599, 23895153
